Organism: Mus musculus
Source: Alliance of Genome Resources curated wild-type expression
Aspect: anatomical structure

Genes expressed here (16):
- C1ql1 (complement component 1, q subcomponent-like 1): (TS28, RNA in situ) PMID:20525073
- C1ql2 (complement component 1, q subcomponent-like 2): (TS28, RNA in situ) PMID:20525073
- Chat (choline O-acetyltransferase): (TS28, immunohistochemistry) PMID:26542008
- Efna2 (ephrin A2): (TS27, immunohistochemistry) PMID:26666565; (TS28, immunohistochemistry) PMID:26666565; 1 more
- Efna5 (ephrin A5): (TS28, immunohistochemistry) PMID:26666565; (TS27, immunohistochemistry) PMID:26666565; 1 more
- Flt3 (FMS-like tyrosine kinase 3): (TS28, RNA in situ) PMID:7917833
- Hapln4 (hyaluronan and proteoglycan link protein 4): (TS28, RNA in situ) PMID:14550776; (TS28, immunohistochemistry) PMID:14550776
- Nos1 (nitric oxide synthase 1, neuronal): (TS27, immunohistochemistry) PMID:22262671
- Plxna1 (plexin A1): (TS24, RNA in situ) PMID:11241833
- Prmt8 (protein arginine N-methyltransferase 8): (TS28, immunohistochemistry) PMID:19576965
- Rtn4r (reticulon 4 receptor): (TS28, RNA in situ) PMID:14664809
- Rtn4rl1 (reticulon 4 receptor-like 1): (TS28, RNA in situ) PMID:14664809
- Rtn4rl2 (reticulon 4 receptor-like 2): (TS28, RNA in situ) PMID:14664809
- Slc17a5 (solute carrier family 17 (anion/sugar transporter), member 5): (TS28, immunohistochemistry) PMID:16023578
- Slc6a5 (solute carrier family 6 (neurotransmitter transporter, glycine), member 5): (TS28, RNA in situ) PMID:26542008
- Uqcrq (ubiquinol-cytochrome c reductase, complex III subunit VII): (TS28, RNA in situ) PMID:16901643

Structure: nucleus of trapezoid body
Identifier: EMAPA:35600
Parent terms: is a brainstem nucleus; part of pons
